Organism: Homo sapiens
Source: miEAA, miRTarBase mature

microRNAs (6):
hsa-miR-10a-5p, hsa-miR-10b-5p, hsa-miR-125b-5p, hsa-miR-218-5p, hsa-miR-30a-5p, hsa-miR-92a-3p

microRNA set: THUMPD1
